Gene list: BORDERLINE PERSONALITY DISORDER
Species: Homo sapiens
Database: Enrichr library GWAS Catalog 2025
Set type: genes mapped to variants associated with a trait
Resource: https://www.ebi.ac.uk/gwas

Genes (13):
- METTL21C (methyltransferase 21C, AARS1 lysine)
- CAMK1D (calcium/calmodulin dependent protein kinase ID)
- TRDN (triadin)
- MAML3 (mastermind like transcriptional coactivator 3)
- SNX9 (sorting nexin 9)
- PRXL2A (peroxiredoxin like 2A)
- NALF1 (NALCN channel auxiliary factor 1)
- GAS1 (growth arrest specific 1)
- PKP4 (plakophilin 4)
- GAP43 (growth associated protein 43)
- DPYD (dihydropyrimidine dehydrogenase)
- DPPA3 (developmental pluripotency associated 3)
- STX8 (syntaxin 8)
